Lung non-small lung cancer BTO:0002553 P005584-I
Homo sapiens, Enrichr library ProteomicsDB 2020

Set type: proteins with high abundance in a cell line or tissue by mass spectrometry
Resource: https://www.proteomicsdb.org/

Genes (289):
PCOLCE, MUC1, APOH, CNPY4, CLIC3, LCN2, IGHA2, BLVRB, EVPL, SCEL, GPD1L, HAGH, SORBS1, PSAP, H6PD, LIMCH1, NMRK1, MANSC1, CSPP1, PITPNM1, PRDX2, TRERF1, CNRIP1, ARMC5, FBXL8,
TPPP3, ACE, COL1A1, APOD, SERPINA1, KDM6A, SH3D19, LIPA, ENG, TAGLN3, NBEAL1, HBA2, CEP164, ICAM1, ACSS3, JCHAIN, TBX3, FAAP100, REST, LPIN2, NOL3, BKGD, PLCD1, TBC1D2, VCAN,
HRG, IGKV1-6, COG7, TNRC6C, LUM, ALG12, ENO2, FHL1, CDT1, ALDH6A1, MAOA, BTD, TINAGL1, PTGIS, F2, SIK2, APOC2, APOA1, AGO3, NAPSA, CNN1, P2RX4, PNPLA8, C3, TNS1,
CPS1, SOD3, ACSF2, ANK2, COL18A1, ANK1, ARHGAP39, PLG, ADAT1, PCYOX1, CASP10, HP, CBFA2T2, LAMA5, BARD1, MAN1A1, TNRC18, ALAD, APOC3, LATS1, COL6A2, PHF12, VWA5A, PALM, ALDH2,
MSLN, CD163, IGKC, IGHG1, VTN, HNMT, TPCN1, CLEC3B, NAAA, TMT1A, CYP20A1, MAP3K2, TF, SLC4A1, COPZ2, DPYSL2, CFB, PTPRE, FBXO11, DSTN, HPX, HBB, LTA4H, DTD2, FGG,
DDAH2, CA2, GTF2IRD1, EIF2AK1, SERPINF2, CYBRD1, SELENOM, SLC39A8, ABCA3, SERPINC1, KANK2, NAXD, ITIH1, ECHDC3, IGHV3-20, HPGD, ZBTB2, EML1, IGHA1, AFM, GAA, HSPG2, COL1A2, REEP3, SYNPO2,
SUSD2, SELENBP1, MT-ATP6, DOCK4, RAC1, ALOX5AP, SNX14, CA1, LAMA4, CLIC2, PLXNA2, PRR11, NDEL1, TYMP, AMBP, ALB, SREBF2, COL14A1, ORM1, BCOR, GSTM4, NFATC2IP, SERPINF1, HLA-DPA1, TTR,
DDAH1, RGL2, CDH13, TMED5, CRELD1, LMAN1, NEBL, SORBS2, ITGB8, AZGP1, RRAS, BPGM, AGRN, TAGLN, KRT4, MYH11, HSPB6, SERPINA7, SORBS3, GGCX, C9, IGHG4, EPC1, DYSF, CPVL,
SERPINA3, COL6A3, TGFBI, YIPF3, TTC21B, C4BPA, ITIH2, ENO3, AHDC1, POLI, EHD2, AK1, TPP1, GC, SAPCD2, GPX1, A1BG, C1R, COL4A1, ARHGEF17, ECM1, MB, PHF21A, MUS81, RNASE2,
SIRPA, NPEPL1, CTSB, UGT8, CYP27A1, ASAH1, FBN1, BNIP2, SENP6, SEL1L3, FCHO2, IGHM, TPPP, C5, BCAM, PDLIM3, CDC42, LYST, CYB5A, SERPIND1, COL5A1, LMCD1, LMTK2, IGFBP7, MRC2,
IGLV4-3, POSTN, ITIH4, KNG1, PLXDC2, APOB, CASZ1, IGHG3, CP, PARVA, C1orf116, KCTD12, CD81, SNTB2, TBC1D24, COBLL1, LARP6, HBD, EFEMP1, XPR1, CES1, CAT, GPNMB, FBLN2, ARHGAP31,
PGM5, NPC2, CRIP2, FBLN1, A2M, WDR81, LPP, RNF121, BRCA2, CSRP1, CFH, ITGA1, RAB23, ALDH1L2
